# CRO-AP2

Organism: Homo sapiens
Source: Harmonizome dataset Sanger Dependency Map Cancer Cell Line Proteomics
Set type: cell line
Association: gene-cell line associations by differential expression of genes across cell lines
Measurement: protein expression by mass spectrometry

cell line derived from B-Cell Non-Hodgkin's Lymphoma Tumour (Cell Model Passports, SIDM00952)

Higher abundance (97):
STK4 SPP2 KLHL7 PRKAR1B MUC5B ETFDH XPNPEP1 AGA NRBP1 SH3GLB2 PRPSAP2 F5 SAMHD1 ME2 RNF213 PSME1 CORO7 PAXIP1 TSC22D4 ASCL4 PMVK SERPINB6 SERPINB9 PIH1D1 PTPRF
ESYT1 TUBB3 LTA4H SOD1 NIT1 MICALL2 TXNRD2 STK38 PRPS1 IFT122 TIGAR CASP7 ADSL CDKN2AIP PSME2 BAX NUB1 CCS BCORL1 ZNF706 PMM2 CASP6 GTPBP1 EIF2D AGRN
VTN POFUT2 PGK2 ANKZF1 HGH1 PADI2 RASSF5 LIPH TKFC SURF2 CD48 CDK5 SERPINB1 NEK9 DESI1 CSK DDX24 IQGAP2 ACY3 GUSB DCPS HIBCH RNF113A RWDD4 ZMYM3
WDR89 RABIF TRAPPC1 HPRT1 MEF2D HSD17B10 ACADM BLVRA PVOP2 TOR2A CASP3 SEMA7A KDM4A SH3BP1 PGK1 ISG20 SLC1A4 IFT27 PITPNB GALK1 PSMB9 NT5C3A

Lower abundance (98):
KIFBP, RAB7A, MRPL14, MRPS24, RBM4B, RTN3, CHCHD3, PDIA3, ZNF326, APPL2, ERC1, TRMT61B, MTPAP, TOM1L2, TPX2, ANXA1, CEP131, DRC11, RNF169, FKBP7, VAT1, RIF1, GIPC1, AHNAK2, IMMT,
HNRNPUL2, HSPB1, CKAP4, GAN, MADD, ATP2B1, NRAS, MRPL52, RAB31, TH, OR4E2, CFL2, AGPS, HMGN4, CDK11B, ZBED1, HEBP1, TARBP2, GHITM, TCEAL4, ATAD2, COLGALT1, TNIP2, UTRN, DHCR7,
PDPR, PFN2, HMX3, ANK3, TNFRSF17, XRCC4, SCP2, LRRC59, TRRAP, GNAI3, TRAF4, CBX8, ARHGAP12, RTN4, ANKRD13A, YBX3, CORO1B, MYO1C, NYX, HMGN5, CD3E, DUSP3, FCHSD2, ERAL1, PYCR1,
ABCC3, ELOVL1, RAD51AP1, AUTS2, F11R, ABCC6, B3GALT6, NT5C, RCOR1, FBXO30, MAZ, TMEM123, NSUN4, PRKCI, ACOX1, NPEPL1, ERLIN1, AKR1C3, FAM8A1, LMNA, TMEM126B, AFTPH, PSMB5

Link: https://cellmodelpassports.sanger.ac.uk/passports/SIDM00952
